microRNA set: regulation of Golgi inheritance (GO:0090170)
Species: Rattus norvegicus
Database: miEAA, GO Annotations indirect mature

microRNAs (1):
- rno-miR-290
